Congenitally uncorrected transposition of the great arteries with coarctation
Homo sapiens, Orphanet rare diseases and associated genes

Identifier: ORPHA:99042
Parent terms: is a Congenitally uncorrected transposition of the great arteries

Associated genes (1):
- CFC1 (cryptic, EGF-CFC family member 1): candidate gene tested, (not yet assessed) PMID:11799476
